Organism: Danio rerio
Source: Alliance of Genome Resources disease annotations
Evidence codes: IEA electronic annotation

Associated genes (1):
- mgat2 (alpha-1,6-mannosyl-glycoprotein 2-beta-N-acetylglucosaminyltransferase): implicated via orthology, IEA based on MGAT2 (Hsa), Mgat2 (Mmu)

Disease: congenital disorder of glycosylation type IIa
A congenital disorder of glycosylation type II that has material basis in an autosomal recessive mutation of the MGAT2 gene on chromosome 14q21.3.
Identifier: DOID:0070253
Synonyms: Alkuraya syndrome; carbohydrate-deficient glycoprotein syndrome, type 2; carbohydrate-deficient glycoprotein syndrome, type II; CDG2A; CDG IIA; CDGIIA
Parent terms: is a congenital disorder of glycosylation type II; is a autosomal recessive disease; is a Metabolic Bone Diseases
